Tessier number 7 facial cleft ORPHA:141276
Homo sapiens, Enrichr library Orphanet Augmented 2021

Set type: genes associated with a disease
Resource: http://www.orphadata.org/

Genes (102):
- AFF4 (ALF transcription elongation factor 4)
- ALMS1 (ALMS1 centrosome and basal body associated protein)
- ANKRD17 (ankyrin repeat domain 17)
- ASH1L (ASH1 like histone lysine methyltransferase)
- BDP1 (BDP1 general transcription factor IIIB subunit)
- BIRC6 (baculoviral IAP repeat containing 6)
- BLTP1 (bridge-like lipid transfer protein family member 1)
- BMP2KL (BMP2 inducible kinase like (pseudogene))
- CAMSAP1 (calmodulin regulated spectrin associated protein 1)
- CDK13 (cyclin dependent kinase 13)
- CEP192 (centrosomal protein 192)
- CHD6 (chromodomain helicase DNA binding protein 6)
- CHD8 (chromodomain helicase DNA binding protein 8)
- CLASP1 (cytoplasmic linker associated protein 1)
- CLASP2 (cytoplasmic linker associated protein 2)
- CPLANE1 (ciliogenesis and planar polarity effector complex subunit 1)
- CSPG4P11 (chondroitin sulfate proteoglycan 4 pseudogene 11)
- DMXL1 (Dmx like 1)
- DNM1P47 (dynamin 1 pseudogene 47)
- DNM1P51 (dynamin 1 pseudogene 51)
- DYNC1H1 (dynein cytoplasmic 1 heavy chain 1)
- ERC1 (ELKS/RAB6-interacting/CAST family member 1)
- ERCC6L2 (ERCC excision repair 6 like 2)
- GIGYF2 (GRB10 interacting GYF protein 2)
- GTF3C1 (general transcription factor IIIC subunit 1)
- H1-4 (H1.4 linker histone, cluster member)
- H2AC12 (H2A clustered histone 12)
- H2AC20 (H2A clustered histone 20)
- H2AC21 (H2A clustered histone 21)
- H2AC4 (H2A clustered histone 4)
- H2AC7 (H2A clustered histone 7)
- H3C14 (H3 clustered histone 14)
- H3C15 (H3 clustered histone 15)
- H4C1 (H4 clustered histone 1)
- H4C2 (H4 clustered histone 2)
- H4C4 (H4 clustered histone 4)
- H4C5 (H4 clustered histone 5)
- HECTD1 (HECT domain E3 ubiquitin protein ligase 1)
- HECTD4 (HECT domain E3 ubiquitin protein ligase 4)
- HERC1 (HECT and RLD domain containing E3 ubiquitin protein ligase family member 1)
- HERC2 (HECT and RLD domain containing E3 ubiquitin protein ligase 2)
- HUWE1 (HECT, UBA and WWE domain containing E3 ubiquitin protein ligase 1)
- KIDINS220 (kinase D interacting substrate 220)
- KLHL11 (kelch like family member 11)
- MACF1 (microtubule actin crosslinking factor 1)
- MDN1 (midasin AAA ATPase 1)
- MED13 (mediator complex subunit 13)
- MGA (MAX dimerization protein MGA)
- MIB1 (MIB E3 ubiquitin protein ligase 1)
- MTOR (mechanistic target of rapamycin kinase)
- MTR (5-methyltetrahydrofolate-homocysteine methyltransferase)
- MYO9A (myosin IXA)
- NBAS (NBAS subunit of NRZ tethering complex)
- NF1 (neurofibromin 1)
- NRSN1 (neurensin 1)
- PARGP1 (PARG pseudogene 1)
- PCM1 (pericentriolar material 1)
- PCNT (pericentrin)
- PLCG2 (phospholipase C gamma 2)
- PLLP (plasmolipin)
- POMK (protein O-mannose kinase)
- PPEF2 (protein phosphatase with EF-hand domain 2)
- PRR14L (proline rich 14 like)
- PTCH2 (patched 2)
- RALGAPA1 (Ral GTPase activating protein catalytic subunit alpha 1)
- RANBP2 (RAN binding protein 2)
- REV3L (REV3 like, DNA directed polymerase zeta catalytic subunit)
- RIMBP3C (RIMS binding protein 3C)
- RLIM (ring finger protein, LIM domain interacting)
- SACK1A (scaffolding CK1 anchoring protein A)
- SACS (sacsin molecular chaperone)
- SCAF8 (SR-related CTD associated factor 8)
- SPAG9 (sperm associated antigen 9)
- SPECC1L (sperm antigen with calponin homology and coiled-coil domains 1 like)
- TAF1 (TATA-box binding protein associated factor 1)
- TAOK1 (TAO kinase 1)
- TAS2R13 (taste 2 receptor member 13)
- TAS2R30 (taste 2 receptor member 30)
- TAS2R31 (taste 2 receptor member 31)
- TASOR2 (transcription activation suppressor family member 2)
- TNKS (tankyrase)
- TNRC6A (trinucleotide repeat containing adaptor 6A)
- TP53BP1 (tumor protein p53 binding protein 1)
- TRRAP (transformation/transcription domain associated protein)
- TTC3 (tetratricopeptide repeat domain 3)
- TULP4 (TUB like protein 4)
- UBR4 (ubiquitin protein ligase E3 component n-recognin 4)
- UBR5 (ubiquitin protein ligase E3 component n-recognin 5)
- UHRF2P1 (ubiquitin like with PHD and ring finger domains 2 pseudogene 1)
- USP24 (ubiquitin specific peptidase 24)
- USP34 (ubiquitin specific peptidase 34)
- VPS13D (vacuolar protein sorting 13 homolog D)
- WDR74 (WD repeat domain 74)
- YEATS2 (YEATS domain containing 2)
- ZMYM4 (zinc finger MYM-type containing 4)
- ZNF236 (zinc finger protein 236)
- ZNF354B (zinc finger protein 354B)
- ZNF407 (zinc finger protein 407)
- ZNF460 (zinc finger protein 460)
- ZNF609 (zinc finger protein 609)
- ZNF638 (zinc finger protein 638)
- ZNF805 (zinc finger protein 805)
